Pan-B cell, Lymph
Homo sapiens, CellMarker 2.0

Papers: Biomarkers associated with blinatumomab outcomes in acute lymphoblastic leukemia. Leukemia 2021 (PMID 33542479)
Tissue: Lymph
Condition: normal

Marker genes (1):
- CD19 (CD19 molecule): review (PMID 33542479)
